Gene list: LINC01561
Species: Homo sapiens
Database: Enrichr library lncHUB lncRNA Co-Expression
Set type: genes whose expression correlates most with the named gene across public RNA-seq samples
Resource: https://amp.pharm.mssm.edu/lnchub/

Genes (100):
ADCY2, ADGRL3, ALDOC, AMER2, APBA2, APC2, ASIC1, ASTN1, BAALC, CACNG7, CADM2, CADM4, CASTOR3P, CDH20, CLIP3, CTNND2, DCLK2, DENND5A, DNER, DSCAM, ENHO, FAM168A, FAM181B, FEZ1, FMN2,
FXYD6, GALNT13, GFAP, GNAO1, GPM6A, GPM6B, GPRC5B, GRIA3, GRIA4, GRIK4, IL17D, IQCK, KCNJ10, KCNN3, LSAMP, LUZP2, MIR9-1HG, MTSS2, NAP1L3, NCAM1, NDRG2, NKAIN4, NLGN2, NRXN2, NTRK3,
OLIG1, OLIG2, PCDH15, PCDHGA1, PCDHGA10, PCDHGA11, PCDHGA12, PCDHGA2, PCDHGA3, PCDHGA4, PCDHGA5, PCDHGA6, PCDHGA7, PCDHGA8, PCDHGA9, PCDHGB1, PCDHGB2, PCDHGB3, PCDHGB4, PCDHGB5, PCDHGB6, PCDHGB7, PCDHGC4, PCDHGC5, PEA15,
PHYHIPL, PIANP, PLEKHB1, PLPP4, PMP2, PPP2R2B, QKI, RAB41, RFTN2, RND2, SALL2, SCD5, SHISA7, SMIM45, SNN, SOX8, SYT11, TAFA5, TCEAL2, THRA, TMOD2, TSC22D4, TTYH1, WASF3, ZCCHC24
